RPS5
Saccharomyces cerevisiae, YeastEnrichr library PPI Hubs BioGRID 2018

Set type: interaction partners of the named gene

Genes (98):
- SSB1 (Hsp70 family ATPase SSB1)
- MCM6 (MCM DNA helicase complex subunit MCM6)
- SBP1 (Sbp1p)
- KRI1 (Kri1p)
- RPN10 (proteasome regulatory particle base subunit RPN10)
- HOG1 (mitogen-activated protein kinase HOG1)
- DED81 (asparagine--tRNA ligase DED81)
- RAI1 (decapping nuclease)
- ASC1 (40S ribosomal protein RACK1 ASC1)
- BRE5 (Bre5p)
- LTE1 (mitotic regulator LTE1)
- FUN12 (translation initiation factor eIF5B)
- PHO4 (phosphate-sensing transcription factor PHO4)
- PRP19 (E3 ubiquitin-protein ligase PRP19)
- UBE2D3
- MLP2 (Mlp2p)
- ORC1 (origin recognition complex subunit 1)
- SEN1 (DNA/RNA helicase SEN1)
- IXR1 (DNA-binding transcription repressor IXR1)
- MCM4 (MCM DNA helicase complex subunit MCM4)
- PUF3 (mRNA-binding protein PUF3)
- CPR6 (peptidylprolyl isomerase CPR6)
- ULP2 (SUMO protease ULP2)
- RIO2 (protein kinase RIO2)
- HRB1 (mRNA-binding protein)
- GID7 (glucose-induced degradation complex subunit GID7)
- TSR1 (small subunit rRNA maturation protein TSR1)
- PAT1 (deadenylation-dependent mRNA-decapping factor PAT1)
- VID24 (glucose-induced degradation complex subunit VID24)
- UBC4 (E2 ubiquitin-conjugating protein UBC4)
- FUN19 (Fun19p)
- YPK1 (serine/threonine protein kinase YPK1)
- ZUO1 (zuotin)
- RLP7 (Rlp7p)
- DHH1 (DExD/H-box ATP-dependent RNA helicase DHH1)
- NAB2 (mRNA-binding protein NAB2)
- HSP82 (Hsp90 family chaperone HSP82)
- PWP2 (snoRNA-binding rRNA-processing protein PWP2)
- UTP9 (Utp9p)
- REB1 (DNA-binding protein REB1)
- KRR1 (ribosome biosynthesis protein KRR1)
- YPK2 (putative protein kinase YPK2)
- HRR25 (serine/threonine protein kinase HRR25)
- VID30 (glucose-induced degradation complex subunit VID30)
- SSZ1 (ribosome-associated complex protein SSZ1)
- RPF2 (rRNA-binding ribosome biosynthesis protein RPF2)
- UBC
- TIF35 (translation initiation factor eIF3 core subunit g)
- DSN1 (MIND complex subunit DSN1)
- NAF1 (RNA-binding snoRNP assembly protein)
- SPB4 (ATP-dependent RNA helicase SPB4)
- PRT1 (translation initiation factor eIF3 core subunit b)
- SAM50 (SAM complex subunit SAM50)
- TOM1 (E3 ubiquitin-protein ligase TOM1)
- UTP15 (snoRNA-binding rRNA-processing protein UTP15)
- TIF5 (translation initiation factor eIF5)
- SSB2 (Hsp70 family ATPase SSB2)
- URA7 (CTP synthase URA7)
- RRP9 (ribosomal RNA-processing protein RRP9)
- PKC1 (protein kinase C)
- VTS1 (Vts1p)
- MCM7 (DNA replication licensing factor MCM7)
- FAF1 (Faf1p)
- SCP160 (Scp160p)
- RPL23A (60S ribosomal protein uL14 RPL23A)
- BFR1 (Bfr1p)
- ADE5
- SKP1 (SCF ubiquitin ligase subunit SKP1)
- KAP123 (karyopherin KAP123)
- SMT3 (SUMO family protein SMT3)
- RPT5 (proteasome regulatory particle base subunit RPT5)
- BIM1 (microtubule-binding protein BIM1)
- UTP22 (rRNA-processing protein UTP22)
- GBP2 (single-stranded telomeric DNA-binding/mRNA-binding protein)
- TRM112 (RNA methylation protein TRM112)
- RPB3 (DNA-directed RNA polymerase II core subunit RPB3)
- CDC28 (cyclin-dependent serine/threonine-protein kinase CDC28)
- RPN11 (proteasome regulatory particle lid subunit RPN11)
- SKI3 (SKI complex subunit tetratricopeptide repeat protein SKI3)
- LAS1 (rRNA-processing protein LAS1)
- LSM1 (Lsm1p)
- ENP1 (snoRNA-binding rRNA-processing protein ENP1)
- RPC82 (DNA-directed RNA polymerase III subunit C82)
- GIS2 (mRNA-binding translational activator GIS2)
- NOB1 (rRNA-binding endoribonuclease)
- CRM1 (exportin CRM1)
- PUF2 (Puf2p)
- RPN1 (proteasome regulatory particle base subunit RPN1)
- RPB2 (DNA-directed RNA polymerase II core subunit RPB2)
- GLT1 (glutamate synthase (NADH))
- POR1 (porin POR1)
- SNL1 (Snl1p)
- LYS12 (homoisocitrate dehydrogenase)
- PHO2 (Pho2p)
- ECM29 (Ecm29p)
- NOC4 (ribosome biosynthesis protein NOC4)
- UBP3 (mRNA-binding ubiquitin-specific protease UBP3)
- UBP13 (ubiquitin-specific protease UBP13)
